# tRNA-dihydrouridine17 synthase activity

Organism: Aspergillus nidulans FGSC A4
Source: Gene Ontology annotations
Aspect: molecular function
Evidence codes: IEA electronic annotation

Catalysis of the reaction: a 5,6-dihydrouracil17 in tRNA + NAD(P) = H+ + a uracil17 in tRNA + NAD(P)H.

Genes annotated directly (1):
- ANIA_00956 (tRNA-dihydrouridine synthase family protein): enables, IEA

Identifier: GO:0102263
Parent terms: is a tRNA dihydrouridine synthase activity
